# DIHYDROGAMBOGIC ACID

Organism: Homo sapiens
Source: Harmonizome dataset DGIdb Drug Targets 2026
Set type: drug
Association: protein-drug associations by data aggregation and curation
Measurement: association by data aggregation

Genes (11):
BLM KAT2A ALOX15 MAPK1 USP1 POLK HSD17B10 MAPT TP53 VDR CYP3A4

Link: https://dgidb.org/results?searchType=drug&searchTerms=DIHYDROGAMBOGIC ACID
